GO term: albendazole monooxygenase activity
Species: Bos taurus
Database: Gene Ontology annotations
Description: Catalysis of the reaction: albendazole + H+ + NADPH + O2 = albendazole S-oxide + H2O + NADP+.
Identifier: GO:0047638
Parent terms: is a oxidoreductase activity, acting on paired donors, with incorporation or reduction of molecular oxygen, NAD(P)H as one donor, and incorporation of one atom of oxygen
Aspect: molecular function
Evidence codes: IEA electronic annotation; ISS sequence or structural similarity

Genes annotated directly (1):
- FMO3 (flavin containing dimethylaniline monoxygenase 3): enables, IEA; ISS
